Disease: NEURODEVELOPMENTAL DISORDER WITH MICROCEPHALY, HYPOTONIA, AND VARIABLE BRAIN ANOMALIES
Species: Homo sapiens
Database: Rat Genome Database disease ontology annotations
Description: A severe, autosomal recessive, neurodevelopmental, and neurodegenerative disorder characterized by global developmental delay apparent from infancy and profound intellectual disability. Brain imaging shows variable abnormalities, including cortical atrophy, thin corpus callosum, cerebellar hypoplasia, and delayed myelination. (OMIM)
Identifier: DOID:9005194
Synonyms: NMIHBA; PRUNE1-RELATED CONDITION
Parent terms: is a microcephaly; is a Neurodevelopmental Disorders; is a Muscle Hypotonia
Evidence codes: IAGP association of genotype and phenotype

Genes annotated directly (1):
- PRUNE1 (prune exopolyphosphatase 1): IAGP from ClinVar; IAGP from OMIM; IAGP from ClinVar PMID:25741868; 3 more
